Monocyte, Lung, Lung Cancer
Mus musculus, CellMarker 2.0

Cell Ontology: CL:0000576
Papers: Inflammatory Type 2 cDCs Acquire Features of cDC1s and Macrophages to Orchestrate Immunity to Respiratory Virus Infection. Immunity 2020 (PMID 32392463) | Lipopolysaccharide-Mediated Chronic Inflammation Promotes Tobacco Carcinogen-Induced Lung Cancer and Determines the Efficacy of Immunotherapy. Cancer research 2020 (PMID 33122306) | Picturing of the Lung Tumor Cellular Composition by Multispectral Flow Cytometry. Frontiers in immunology 2022 (PMID 35145525)
Tissue: Lung
Condition: Lung Cancer

Marker genes (9):
- Adgre1 (adhesion G protein-coupled receptor E1): reported as Emr1; experiment (PMID 32392463)
- Clec4a3 (C-type lectin domain family 4, member a3): experiment (PMID 32392463)
- Csfr1: experiment (PMID 32392463)
- Fcgr1 (Fc receptor, IgG, high affinity I): experiment (PMID 32392463)
- Itgam (integrin alpha M): experiment (PMID 33122306, 35145525)
- Ly6c1 (lymphocyte antigen 6 family member C1): experiment (PMID 35145525)
- Mertk (MER proto-oncogene tyrosine kinase): experiment (PMID 32392463)
- Ptprc (protein tyrosine phosphatase receptor type C): experiment (PMID 35145525)
- Sirpa (signal-regulatory protein alpha): experiment (PMID 32392463)
